Organism: Homo sapiens
Source: miEAA, GO Annotations indirect mature

microRNAs (70):
hsa-miR-1207-3p, hsa-miR-1247-3p, hsa-miR-1287-3p, hsa-miR-1295b-3p, hsa-miR-130b-5p, hsa-miR-16-5p, hsa-miR-1976, hsa-miR-204-3p, hsa-miR-26b-5p, hsa-miR-3064-5p, hsa-miR-3120-3p, hsa-miR-3176, hsa-miR-3183, hsa-miR-3186-5p, hsa-miR-3188, hsa-miR-3192-5p, hsa-miR-338-3p, hsa-miR-3667-3p, hsa-miR-377-5p, hsa-miR-382-3p, hsa-miR-3922-3p, hsa-miR-425-5p, hsa-miR-4252, hsa-miR-4279, hsa-miR-449b-3p,
hsa-miR-4530, hsa-miR-455-3p, hsa-miR-4646-5p, hsa-miR-4723-3p, hsa-miR-4731-5p, hsa-miR-4747-5p, hsa-miR-4753-3p, hsa-miR-4757-5p, hsa-miR-490-3p, hsa-miR-498-5p, hsa-miR-5001-3p, hsa-miR-5089-5p, hsa-miR-5196-5p, hsa-miR-5571-5p, hsa-miR-5580-5p, hsa-miR-5586-5p, hsa-miR-5589-5p, hsa-miR-587, hsa-miR-604, hsa-miR-6086, hsa-miR-619-5p, hsa-miR-642a-3p, hsa-miR-642b-3p, hsa-miR-647, hsa-miR-6499-3p,
hsa-miR-6504-5p, hsa-miR-6506-5p, hsa-miR-6516-5p, hsa-miR-658, hsa-miR-661, hsa-miR-668-5p, hsa-miR-6720-3p, hsa-miR-6744-3p, hsa-miR-6762-3p, hsa-miR-6769b-3p, hsa-miR-6778-3p, hsa-miR-6780a-3p, hsa-miR-6807-5p, hsa-miR-6836-3p, hsa-miR-6878-3p, hsa-miR-6881-3p, hsa-miR-6882-3p, hsa-miR-7846-3p, hsa-miR-7851-3p, hsa-miR-8078

microRNA set: mitochondrial respiratory chain complex II assembly (GO:0034553)
